Organism: Homo sapiens
Source: miEAA, NPInter precursor

microRNAs (1):
- hsa-mir-150

microRNA set: NONHSAG050955
